GO0007165 signal transduction
Homo sapiens, miEAA, miRWalk GO mature

microRNAs (271):
hsa-let-7a-5p hsa-let-7b-5p hsa-let-7c hsa-let-7c-5p hsa-let-7d-5p hsa-let-7e-5p hsa-let-7f-5p hsa-let-7g-5p hsa-let-7i-5p hsa-miR-1-3p hsa-miR-100-5p hsa-miR-101-3p hsa-miR-101-5p hsa-miR-103a-3p hsa-miR-105-5p hsa-miR-106a-5p hsa-miR-106b-3p hsa-miR-106b-5p hsa-miR-107 hsa-miR-10a-3p hsa-miR-10a-5p hsa-miR-10b-5p hsa-miR-122-5p hsa-miR-1226-3p hsa-miR-1229-3p
hsa-miR-124-3p hsa-miR-1250-5p hsa-miR-125a-5p hsa-miR-125b-5p hsa-miR-126-3p hsa-miR-126-5p hsa-miR-1260b hsa-miR-1271-5p hsa-miR-128-3p hsa-miR-1296-5p hsa-miR-1301-3p hsa-miR-1303 hsa-miR-1307-3p hsa-miR-130a-3p hsa-miR-130b-3p hsa-miR-130b-5p hsa-miR-132-3p hsa-miR-133a-3p hsa-miR-133b hsa-miR-135a-5p hsa-miR-137-3p hsa-miR-138-5p hsa-miR-139-5p hsa-miR-140-3p hsa-miR-140-5p
hsa-miR-141-3p hsa-miR-142-3p hsa-miR-143-3p hsa-miR-144-3p hsa-miR-145-5p hsa-miR-146a-5p hsa-miR-146b-5p hsa-miR-148a-3p hsa-miR-148b-3p hsa-miR-149-3p hsa-miR-149-5p hsa-miR-152-3p hsa-miR-155-5p hsa-miR-15a-3p hsa-miR-15a-5p hsa-miR-15b-3p hsa-miR-15b-5p hsa-miR-16-1-3p hsa-miR-16-2-3p hsa-miR-16-5p hsa-miR-17-3p hsa-miR-17-5p hsa-miR-181a-5p hsa-miR-181b-5p hsa-miR-181c-5p
hsa-miR-181d-5p hsa-miR-182-5p hsa-miR-183-3p hsa-miR-183-5p hsa-miR-184 hsa-miR-185-5p hsa-miR-186-5p hsa-miR-18a-3p hsa-miR-18a-5p hsa-miR-18b-5p hsa-miR-191-5p hsa-miR-1914-3p hsa-miR-1914-5p hsa-miR-192-5p hsa-miR-193b-3p hsa-miR-194-5p hsa-miR-195-5p hsa-miR-196a-5p hsa-miR-196b-5p hsa-miR-197-3p hsa-miR-199a-3p hsa-miR-199a-5p hsa-miR-199b-5p hsa-miR-19a-3p hsa-miR-19b-3p
hsa-miR-200a-3p hsa-miR-200b-3p hsa-miR-200c-3p hsa-miR-203a-3p hsa-miR-204-5p hsa-miR-205-5p hsa-miR-206 hsa-miR-20a-3p hsa-miR-20a-5p hsa-miR-20b-5p hsa-miR-21-5p hsa-miR-210-3p hsa-miR-214-3p hsa-miR-215-5p hsa-miR-216b-5p hsa-miR-217-5p hsa-miR-218-5p hsa-miR-22-3p hsa-miR-22-5p hsa-miR-221-3p hsa-miR-222-3p hsa-miR-223-3p hsa-miR-224-5p hsa-miR-23a-3p hsa-miR-23b-3p
hsa-miR-24-2-5p hsa-miR-24-3p hsa-miR-25-3p hsa-miR-26a-5p hsa-miR-26b-3p hsa-miR-26b-5p hsa-miR-27a-3p hsa-miR-27b-3p hsa-miR-28-5p hsa-miR-296-3p hsa-miR-296-5p hsa-miR-29a-3p hsa-miR-29b-3p hsa-miR-29c-3p hsa-miR-301a-3p hsa-miR-301b-3p hsa-miR-302a-3p hsa-miR-302b-3p hsa-miR-302c-3p hsa-miR-302d-3p hsa-miR-30a-3p hsa-miR-30a-5p hsa-miR-30b-5p hsa-miR-30c-2-3p hsa-miR-30c-5p
hsa-miR-30d-5p hsa-miR-30e-3p hsa-miR-30e-5p hsa-mir-31 hsa-miR-31-3p hsa-miR-31-5p hsa-miR-3144-3p hsa-miR-3157-5p hsa-miR-32-5p hsa-miR-3200-3p hsa-miR-320a-3p hsa-miR-320b hsa-miR-324-3p hsa-miR-324-5p hsa-miR-326 hsa-miR-328-3p hsa-miR-330-3p hsa-miR-330-5p hsa-miR-331-3p hsa-miR-331-5p hsa-miR-335-5p hsa-miR-337-3p hsa-miR-339-5p hsa-miR-33a-3p hsa-miR-33a-5p
hsa-miR-33b-5p hsa-miR-340-3p hsa-miR-340-5p hsa-miR-342-3p hsa-miR-346 hsa-miR-34a-5p hsa-miR-34b-3p hsa-miR-34b-5p hsa-miR-34c-5p hsa-miR-361-3p hsa-miR-363-3p hsa-miR-365a-3p hsa-miR-372-3p hsa-miR-373-3p hsa-miR-374a-5p hsa-miR-374b-5p hsa-miR-375-3p hsa-miR-376a-3p hsa-miR-376c-3p hsa-miR-378a-3p hsa-miR-378a-5p hsa-miR-383-5p hsa-miR-3928-3p hsa-miR-3943 hsa-miR-409-3p
hsa-miR-421 hsa-miR-423-3p hsa-miR-423-5p hsa-miR-424-5p hsa-miR-425-3p hsa-miR-425-5p hsa-miR-4284 hsa-miR-429 hsa-miR-433-3p hsa-miR-449a hsa-miR-449b-5p hsa-miR-450a-5p hsa-miR-451a hsa-miR-455-3p hsa-miR-484 hsa-miR-486-5p hsa-miR-488-3p hsa-miR-488-5p hsa-miR-497-5p hsa-miR-500a-3p hsa-miR-501-5p hsa-miR-503-5p hsa-miR-504-5p hsa-miR-505-3p hsa-miR-513a-5p
hsa-miR-519c-3p hsa-miR-519d-3p hsa-miR-542-5p hsa-miR-548d-3p hsa-miR-559 hsa-miR-562 hsa-miR-577 hsa-miR-584-5p hsa-miR-589-3p hsa-miR-589-5p hsa-miR-590-3p hsa-miR-596 hsa-miR-598-3p hsa-miR-605-5p hsa-miR-615-3p hsa-miR-616-5p hsa-miR-625-5p hsa-miR-628-3p hsa-miR-652-3p hsa-miR-657 hsa-miR-659-3p hsa-miR-661 hsa-miR-671-3p hsa-miR-671-5p hsa-miR-7-5p
hsa-miR-708-5p hsa-miR-744-3p hsa-miR-744-5p hsa-miR-760 hsa-miR-766-3p hsa-miR-769-3p hsa-miR-769-5p hsa-miR-877-3p hsa-miR-877-5p hsa-miR-9-5p hsa-miR-92a-3p hsa-miR-92b-3p hsa-miR-93-3p hsa-miR-93-5p hsa-miR-935 hsa-miR-939-5p hsa-miR-96-5p hsa-miR-98-5p hsa-miR-99a-5p hsa-miR-99b-3p hsa-miR-99b-5p
